Set: GOCC_COG_COMPLEX
Species: Homo sapiens
Database: MSigDB 2026.2.Hs, GO cellular component
Description: COG complex
Exact source: GO:0017119

Members (10):
- COG1 (component of oligomeric golgi complex 1)
- CDC42 (cell division cycle 42)
- COG6 (component of oligomeric golgi complex 6)
- TMEM115 (transmembrane protein 115)
- COG3 (component of oligomeric golgi complex 3)
- COG5 (component of oligomeric golgi complex 5)
- COG8 (component of oligomeric golgi complex 8)
- COG7 (component of oligomeric golgi complex 7)
- COG2 (component of oligomeric golgi complex 2)
- COG4 (component of oligomeric golgi complex 4)
